Eukaryotic Transcription Initiation WP177
Drosophila melanogaster, FlyEnrichr library WikiPathways 2018

Set type: genes taking part in a curated pathway

Genes (25):
Cdk7 CG7339 CycH Ilk Mat1 mrn Polr1A Polr1B Polr2A Polr2B Polr2C Polr2G Polr3E Polr3K Taf5 Taf6 Taf7 Tbp Tfb1 Tfb4 TfIIA-S TfIIB TfIIEalpha TfIIFbeta Xpd
